Organism: Homo sapiens
Source: miEAA, miRTarBase mature

microRNAs (18):
hsa-miR-450a-1-3p, hsa-miR-329-5p, hsa-miR-6716-5p, hsa-miR-26b-5p, hsa-miR-8055, hsa-miR-545-5p, hsa-miR-548m, hsa-miR-6513-5p, hsa-miR-222-5p, hsa-miR-15b-3p, hsa-miR-3672, hsa-miR-129-5p, hsa-miR-887-5p, hsa-miR-3122, hsa-miR-6864-3p, hsa-miR-3913-5p, hsa-miR-10a-5p, hsa-miR-6818-3p

microRNA set: CNTLN
